Organism: Homo sapiens
Source: Enrichr library Rummagene signatures
Set type: gene sets mined from supplementary tables of open-access papers
Resource: https://rummagene.com/

Labelled down (198):
EID3, DMTF1, PCDH7, KLHL24, ENO2, ITSN2, TUBE1, HIVEP2, KRCC1, ZBED4, ZBTB38, EFHB, PTPN21, CBFA2T2, SIM2, BPGM, PRRG4, RHOB, CLEC2D, VEGFA, SHROOM4, PDZD2, TBC1D32, INSIG2, ENDOV,
LIF, TCP11L2, KALRN, MTRF1, CSGALNACT2, RBM39, ZNF726, MAGI3, C1QTNF3, SLC4A7, SAT1, PCNX1, PGLS, KLF13, PGK1, SLC6A6, JAKMIP3, MMP10, CLCN6, CTC1, ATP7A, ZNF732, RAPGEF2, ZNF490, RIC1,
CCNL2, GARRE1, TPCN2, PTCHD4, CHD2, FGD4, SGK1, FMO5, ICMT, SEMA4B, DAAM1, DIP2A, ZNF728, TRIB2, SLC25A36, SLC39A10, DUSP6, LINGO2, HPSE, MYH3, ARHGAP31, MCTP2, EML6, INSR, TRIM50,
PAK3, GLIS3, TSGA10, ABCG1, DOCK3, SLC5A3, SLC2A3, GDPD1, JHY, ST7L, NOL4L, PELI2, LRATD2, BHLHE40, JMJD1C, ZMYM2, CDKN1A, KDM6B, BAZ2B, ERN1, SLC2A14, TNFRSF9, HERPUD1, FANK1, GPATCH2L,
SRGAP3, DNAH1, PTGS2, TRIB3, COL8A1, ZNF90, TCIM, USP43, CAPRIN2, TTBK2, IL1B, SCN8A, CNIH4, ZNF595, KLHL9, RUFY3, SRCIN1, GRIP1, ICAM1, PSMA3, HNRNPD, BRWD1, IL6ST, KCNB2, MARCHF6,
SLC38A2, FGFR1OP2, ACKR3, ZNF718, BBIP1, CSMD2, VLDLR, ZNF117, SLC25A37, ANKRD29, LUC7L, PHTF1, SLC26A7, TTLL3, MEGF11, SOX4, FRAS1, ZBTB1, PIK3CD, ZNF716, VPS13A, TM4SF1, BEND6, NRP2, ETV6,
TRAK1, ZNF708, DNASE1, BEND7, DST, NRCAM, PCMTD2, ITPR1, PDGFD, PTPRD, STX2, ABCC3, ANKRD10, PITPNC1, NREP, KLF3, COL27A1, CCDC32, KSR1, IL1A, SLC7A8, MPDZ, CREB5, NCOA7, BCL6,
PPP1R9A, TMEM178A, ENPP1, MED28, IRAK2, CRYGS, EIF1, ARHGAP29, ADGRB3, RAPGEF4, LY96, CLMN, PDE4D, SNX9, JUNB, OGT, PNRC1, RFX3, SYCP2, COL4A4, CEBPD, CACNA2D3, SLC1A4

Gene set: PMC6369536-LSA-2018-00228 TableS4.xlsx-Summary aKG Effect DEG Lists-143B RMA Process 219 DEGs Included Exclusively In Down Rho 0 Rho Rescued
Study: PMC6369536
